# CA3 pyramidal cell dendrite

Organism: Homo sapiens
Source: Gene Ontology annotations
Aspect: cellular component
Evidence codes: IEA electronic annotation

A dendrite of a hippocampal CA3 pyramidal cell.

Genes annotated directly (3):
- MAP2 (microtubule associated protein 2): located in, IEA
- SLC4A10 (solute carrier family 4 member 10): located in, IEA
- TNN (tenascin N): located in, IEA

Identifier: GO:0097442
Parent terms: is a dendrite
